double-stranded DNA binding
Xenopus laevis, Gene Ontology annotations

Binding to double-stranded DNA.

Identifier: GO:0003690
Synonyms: dsDNA binding
Parent terms: is a DNA binding
Child terms with annotated genes: double-stranded telomeric DNA binding (5); double-stranded methylated DNA binding (5); mismatched DNA binding (8); hemi-methylated DNA-binding (5); sequence-specific double-stranded DNA binding (246)
Aspect: molecular function
Evidence codes: IDA direct assay; IEA electronic annotation; ISS sequence or structural similarity

Genes annotated directly (7):
- dhx9.L (DEAH-box helicase 9 L homeolog): enables, ISS
- sprtn.S (SprT-like N-terminal domain S homeolog): enables, ISS
- rad51.L (RAD51 recombinase L homeolog): enables, IEA; ISS
- rad51.S (RAD51 recombinase S homeolog): enables, IEA; ISS
- cenps.L (centromere protein S L homeolog): contributes to, ISS
- nr4a1.L (nuclear receptor subfamily 4 group A member 1 L homeolog): enables, ISS
- xpa.L (xeroderma pigmentosum, complementation group A L homeolog): enables, IDA PMID:11772010

Genes annotated directly: enables, IEA (22):
arid4a.S, atf3.L, atf3.S, fos.L, fos.S, fosb.L, fosb.S, fosl1.L, fosl1.S, fosl2.L, fosl2.S, mcm10.L, pcid2.L, pcid2.S, smad2.L, sub1.L, sub1.S, tardbp.L, tardbp.S, zbtb11.L, znf628.L, znf674.S

Further genes annotated to more specific terms (264):
alx4.L, alx4.S, atmin.L, atoh7.L, atoh7.S, bcl6.L, bcl6.S, brd4.L, brd4.S, brf2.S, carm1.S, cdx1.S, cebpg.L, cebpg.S, cenpc.L, coe3l.L, creb3l2.L, dhx33.L, dmrt1.L, e2f1.L, e2f1.S, e2f3.L, e2f3.S, e2f4.L, e2f4.S,
e2f5.L, e2f5.S, e2f6.L, e2f6.S, e2f7.L, e2f7.S, e2f8.L, egr1.L, egr1.S, ehf.S, elf3.L, eomes.L, eomes.S, etv6.L, etv6.S, figla.L, foxc1.L, foxh1.L, foxk2.L, foxn4.S, foxo3.L, gabpa.L, gabpa.S, gata4.S, gata5.S,
gli1.L, gli1.S, gli2.L, gli2.S, gli3.L, gli3.S, glis2.L, glis2.S, glis3.L, glis3.S, gtf2b.L, gtf2ird1.S, hes6.S, hmbox1.L, hmbox1.S, hnf4a.L, hnf4a.S, hnf4b.L, hnf4b.S, hnf4g.L, hnf4g.S, ilf3.L, ilf3.S, insm1.L, irf1.L,
irf1.S, irf10.L, irf2.L, irf2.S, irf3.L, irf3.S, irf4.S, irf5.L, irf5.S, irf6.2.L, irf6.S, irf7.L, irf8.L, irf8.S, irf9.L, irf9.S, irx1.L, irx1.S, klf12.L, klf12.S, klf15.2.L, klf15.2.S, klf15.L, klf15.S, klf3.L,
klf3.S, klf8.L, lmx1a.L, lmx1a.S, maz.L, maz.S, mcm5.L, mcm5.S, mecp2.S, mef2a.L, mef2a.S, mef2c.L, mef2c.S, mef2d.L, mef2d.S, mespb.S, mga.L, mlh1.S, mlh3.L, msh2.L, msh3.L, msh5.L, msh6.L, myod1.L, myod1.S,
nfat5.L, nfat5.S, nfe2.L, nfe2.S, nfe2l1.L, nfe2l1.S, nfe2l2.L, nfe2l2.S, nfe2l3.L, nfe2l3.S, nhlh1.L, nhlh1.S, nkx2-1.L, nkx2-4.L, nkx2-4.S, nkx2-5.S, nkx3-2.L, nkx3-2.S, nr1d1.L, nr1d2.L, nr1d2.S, nr2e1.L, nr2e1.S, orc2.S, osr2.L,
osr2.S, pax6.L, pax6.S, pax8.L, phox2a.S, phox2b.L, phox2b.S, pms1.S, pms2.L, pou5f3.2.L, pou5f3.3.L, prdm1.L, prdm1.S, prdm5.L, prmt5.S, pura.L, purb.L, purb.S, purg.L, rbmx.S, rbpj.L, rbpj.S, relb.L, relb.S, rfx2.S,
rfx7.L, rnf10.S, runx1.L, runx1.S, runx2.L, runx3.L, runx3.S, sox7.L, srf.L, srf.S, stat6.L, stat6.S, taf1b.L, taf2.L, taf2.S, tbl1xr1.L, tbl1xr1.S, tbx1.L, tbx1.S, tbx15.L, tbx18.L, tbx18.S, tbx2.L, tbx2.S, tbx20.L,
tbx21.L, tbx22.L, tbx22.S, tbx3.L, tbx3.S, tbx4.L, tbx4.S, tbx5.L, tbx5.S, tbxt.2.S, tbxt.L, tbxt.S, tcf12.L, tcf21.L, tcf3.L, terf1.L, terf2.L, terf2.S, tet3.L, tet3.S, tfcp2.L, top1.L, tp53.L, tp63.L, tp63.S,
tp73.L, tp73.S, uhrf1.S, usf1.S, usf2.L, usf2.S, vegt.L, vegt.S, vezf1.L, vezf1.S, wt1.L, wt1.S, yy1.L, yy1.S, zbtb20.L, zbtb20.S, zbtb33.S, zbtb45.L, zbtb45.S, zfhx3.L, zfhx3.S, zic1.L, zic1.S, zic2.L, zic2.S,
zic3.L, zic4.L, zic4.S, zic5.L, zic5.S, znf143.S, znf208.L, znf281.L, znf281.S, znf319.S, znf384.L, znf536.L, znf750.L, znf883l.L
